vascular endothelial growth factor receptor binding
Xenopus tropicalis, Gene Ontology annotations

Binding to a vascular endothelial growth factor receptor.

Identifier: GO:0005172
Synonyms: VEGF receptor binding; VEGFR binding
Parent terms: is a cytokine receptor binding; is a growth factor receptor binding
Child terms with annotated genes: vascular endothelial growth factor receptor 2 binding (2); vascular endothelial growth factor receptor 3 binding (1)
Aspect: molecular function
Evidence codes: IBA biological aspect of ancestor; IEA electronic annotation

Genes annotated directly (4):
- vegfb (vascular endothelial growth factor B): enables, IBA
- vegfc (vascular endothelial growth factor C): enables, IEA
- vegfd (vascular endothelial growth factor D): enables, IEA; IBA
- vegfa (vascular endothelial growth factor A): enables, IBA

Further genes annotated to more specific terms (2):
- cadm4 (cell adhesion molecule 4)
- pdcl3 (phosducin like 3)
